Organism: Homo sapiens
Source: Probes & Drugs

Targets (5):
- ALDH1A1 (aldehyde dehydrogenase 1 family member A1): biochemical pActivity 4.7
- ESR2 (estrogen receptor 2): cellular pActivity 5.08
- HSD17B10 (hydroxysteroid 17-beta dehydrogenase 10): biochemical pActivity 5.8
- MAPK1 (mitogen-activated protein kinase 1): biochemical pActivity 4.5
- TSHR (thyroid stimulating hormone receptor): biochemical pActivity 6.3

Compound: PD226805
